indoleamine 2,3-dioxygenase activity
Macaca mulatta, Gene Ontology annotations

Catalysis of the reaction: D-tryptophan + O2 = N-formyl-D-kynurenine.

Identifier: GO:0033754
Parent terms: is a oxidoreductase activity, acting on single donors with incorporation of molecular oxygen, incorporation of two atoms of oxygen
Aspect: molecular function
Evidence codes: IBA biological aspect of ancestor; IEA electronic annotation

Genes annotated directly (2):
- IDO1 (indoleamine 2,3-dioxygenase 1): enables, IBA; IEA
- IDO2 (indoleamine 2,3-dioxygenase 2): enables, IEA; IBA
